Gene list: DG(22:4n6/0:0/22:4n6)
Species: Homo sapiens
Database: Harmonizome dataset HMDB Metabolites of Enzymes
Link: http://www.hmdb.ca/metabolites/HMDB56351
Set type: metabolite
Association: protein-metabolite associations by manual literature curation
Measurement: association by literature curation

Genes (108):
RASSF1, TRPC3, DGKH, CDS2, DGKB, PLCH2, PRKCE, PNLIP, RAF1, CDC42BPA, PLEKHM1, PLPP3, LIPG, CHPT1, PRKCG, PRKD3, PNLIPRP3, DGAT2, DGKE, LIPC, PRKCD, DGKD, ROCK1, RAPGEF2, GAL3ST1,
STAC3, PLCD3, PLCD1, PNPLA2, PNLIPRP2, AWAT2, DGAT2L6, CDC42BPG, RASGRP1, PNPLA4, AGK, UNC13C, PNPLA3, PGS1, PRKCA, RASGRP4, TRPC6, CDC42BPB, DEF8, PLCB2, PRKCI, DGKQ, SGMS1, TRPC7, PLCG1,
PLCH1, TNS2, PLPP2, PCYT1A, ARHGAP29, SLC27A1, DAGLA, PLEKHM3, AKAP13, DGKI, CEL, ARHGAP45, PRKCB, UNC13A, LIPE, CDIPT, PLCB3, ARAF, CDS1, PNLIPRP1, ARHGEF2, VAV3, SGMS2, DGKG, PLCB1,
MYO9B, DGKA, UNC13B, PRKD2, PRKD1, DAGLB, MOGAT2, AWAT1, BRAF, CIT, DGKK, KSR2, PRKCH, MOGAT3, ROCK2, RASGRP2, MOGAT1, PRKCZ, DGAT1, PRKCQ, GMIP, LIPF, PLCZ1, PLCG2, PLCB4,
VAV2, PLPP1, LPL, ARHGEF28, PLCD4, PITPNM1, KSR1, PLCE1
